# drug transmembrane transport

Organism: Homo sapiens
Source: Harmonizome dataset GO Biological Process Annotations 2015
Set type: biological process

The process in which a drug is transported from one side of a membrane to the other by means of some agent such as a transporter or pore. (Gene Ontology, GO_0006855)

Genes (17):
- SLC22A3 (solute carrier family 22 member 3)
- ABCB4 (ATP binding cassette subfamily B member 4)
- ABCG2 (ATP binding cassette subfamily G member 2 (JR blood group))
- ABCB1 (ATP binding cassette subfamily B member 1)
- SLC47A1 (solute carrier family 47 member 1)
- SLC22A2 (solute carrier family 22 member 2)
- SLC22A5 (solute carrier family 22 member 5)
- EBP (EBP cholestenol delta-isomerase)
- SLC17A3 (solute carrier family 17 member 3)
- SLC22A1 (solute carrier family 22 member 1)
- SLC67A1 (solute carrier family 67 member 1)
- SLC31A1 (solute carrier family 31 member 1)
- CDC50A (cell division cycle 50 P4-ATPase accessory subunit A)
- ATP8B1 (ATPase phospholipid transporting 8B1)
- ABCC2 (ATP binding cassette subfamily C member 2)
- SLC47A2 (solute carrier family 47 member 2)
- SLC18A1 (solute carrier family 18 member A1)

Link: http://amigo.geneontology.org/amigo/term/GO:0006855
